Organism: Rattus norvegicus
Source: Gene Ontology annotations
Aspect: cellular component
Evidence codes: IBA biological aspect of ancestor; IEA electronic annotation; ISO sequence orthology

Genes annotated directly (6):
- Terf1 (telomeric repeat binding factor 1): part of, IEA; ISO
- Acd (ACD, shelterin complex subunit and telomerase recruitment factor): part of, IEA; ISO
- Pot1b (protection of telomeres 1B): part of, IBA; IEA
- Tinf2: part of, ISO
- Pot1 (protection of telomeres 1): part of, IBA; IEA; ISO
- Terf2 (telomeric repeat binding factor 2): part of, IEA; ISO

Further genes annotated to more specific terms (5):
Ten1 Terf2ip Stn1 Ctc1 Terb1

GO term: nuclear telomere cap complex
A complex of DNA and protein located at the end of a linear chromosome in the nucleus that protects and stabilizes a linear chromosome.
Identifier: GO:0000783
Parent terms: is a telomere cap complex; is a nuclear protein-containing complex
Child terms with annotated genes: shelterin complex (7); CST complex (3)
